Organism: Rattus norvegicus
Source: Gene Ontology annotations
Aspect: biological process
Evidence codes: IEA electronic annotation; ISO sequence orthology; ISS sequence or structural similarity

Genes annotated directly (8):
- Bag6 (BAG cochaperone 6): involved in, ISS; ISO
- Dhx36 (DEAH-box helicase 36): involved in, ISS; IEA; ISO
- Hesx1 (HESX homeobox 1): acts upstream of or within, ISO
- Nfe2l2 (NFE2 like bZIP transcription factor 2): acts upstream of or within, ISO
- Noct (nocturnin): involved in, ISS; IEA; ISO
- Phlda2 (pleckstrin homology-like domain, family A, member 2): acts upstream of or within, ISO
- Rab14 (RAB14, member RAS oncogene family): involved in, ISS; ISO
- Trip12 (thyroid hormone receptor interactor 12): involved in, ISS; ISO

Genes annotated directly: involved in, IEA; ISO (14):
Ino80c, Tada2a, Tada3, Yeats2, Ruvbl2, Dr1, Sox17, Mbip, Kat14, Nfrkb, Sgf29, Ino80d, Nipbl, Ino80

Genes annotated directly: involved in, ISO (16):
- Actl6a (actin-like 6A)
- Actr5 (actin related protein 5)
- Actr8 (actin related protein 8)
- Ehmt1 (euchromatic histone lysine methyltransferase 1)
- Ino80b (INO80 complex subunit B)
- Insr (insulin receptor)
- Kat2a (lysine acetyltransferase 2A)
- Mcrs1 (microspherule protein 1)
- Racgap1 (Rac GTPase-activating protein 1)
- Ruvbl1 (RuvB-like AAA ATPase 1)
- Tdg (thymine-DNA glycosylase)
- Tfpt (TCF3 fusion partner)
- Uchl5 (ubiquitin C-terminal hydrolase L5)
- Wdr5 (WD repeat domain 5)
- Yy1 (YY1 transcription factor)
- Zzz3 (zinc finger, ZZ-type containing 3)

Genes annotated directly: involved in, IEA (5):
Lama1, Lama2, Lama3, Lama4, Lama5

Further genes annotated to more specific terms (40):
- Amot (angiomotin)
- Asz1 (ankyrin repeat, SAM and basic leucine zipper domain containing 1)
- B4galt5 (beta-1,4-galactosyltransferase 5)
- Cfl1 (cofilin 1)
- Crb2 (crumbs cell polarity complex component 2)
- Ctnnb1 (catenin beta 1)
- Foxa2 (forkhead box A2)
- Hes1 (hes family bHLH transcription factor 1)
- Hnf4a (hepatocyte nuclear factor 4, alpha)
- Khdc3 (KH domain containing 3, subcortical maternal complex member)
- Lhx1 (LIM homeobox 1)
- Msx1 (msh homeobox 1)
- Nlrp5 (NLR family, pyrin domain containing 5)
- Nodal (nodal growth differentiation factor)
- Nr2c2 (nuclear receptor subfamily 2, group C, member 2)
- Osr1 (odd-skipped related transcription factor 1)
- Osr2 (odd-skipped related transcription factor 2)
- Otx2 (orthodenticle homeobox 2)
- Pafah1b1 (platelet-activating factor acetylhydrolase 1b, regulatory subunit 1)
- Plcb1 (phospholipase C beta 1)
- Poglut1 (protein O-glucosyltransferase 1)
- Rack1 (receptor for activated C kinase 1)
- Rbm19 (RNA binding motif protein 19)
- Rps6ka6 (ribosomal protein S6 kinase A6)
- Scx (scleraxis bHLH transcription factor)
- Septin7 (septin 7)
- Sfrp2 (secreted frizzled-related protein 2)
- Tenm4 (teneurin transmembrane protein 4)
- Tgif1 (TGFB-induced factor homeobox 1)
- Tgif2 (TGFB-induced factor homeobox 2)
- Tgif2lx2 (TGFB-induced factor homeobox 2-like, X-linked 2)
- Tle6 (TLE family member 6, subcortical maternal complex member)
- Utp25 (UTP25 small subunit processome component)
- Wdpcp (WD repeat containing planar cell polarity effector)
- Wnt1 (Wnt family member 1)
- Wnt2 (Wnt family member 2)
- Wnt2b (Wnt family member 2B)
- Wnt3a (Wnt family member 3A)
- Wnt4 (Wnt family member 4)
- Zbed3 (zinc finger, BED-type containing 3)

GO term: regulation of embryonic development
Any process that modulates the frequency, rate or extent of embryonic development.
Identifier: GO:0045995
Parent terms: is a regulation of multicellular organismal development
Regulates: regulates embryo development
Child terms with annotated genes: inhibition of neuroepithelial cell differentiation (3); regulation of gastrulation (15); regulation of embryonic cell shape (2); positive regulation of embryonic development (23); negative regulation of embryonic development (2); lung induction (4)
